TRABD
Homo sapiens, Harmonizome dataset Pathway Commons Protein-Protein Interactions

TraB domain containing.  (NCBI Entrez Gene Database, 80305)

Link: http://www.ncbi.nlm.nih.gov/gene/80305
Set type: interacting protein
Association: protein-protein associations from low-throughput or high-throughput protein-protein interaction data
Measurement: association by data aggregation

Genes (96):
CLN6, LBR, LIMS1, SDF4, ZNF568, ATAD3A, PNKD, SMC3, AMBRA1, CCT7, GSPT1, VKORC1, CCT5, TRAFD1, PTOV1, AFG3L2, PFKP, ACACA, GLUD1, PARVA, PRKDC, UBC, SLC27A4, ATG14, RBBP4,
SEC61A1, SFXN2, MAGED1, POLR2B, LONP1, CDKN2A, CCT6A, CCT4, SMC1A, SCO2, CCT8, RUBCNL, SEH1L, RSU1, SSR4, RBBP7, PIK3C3, TBC1D7, PARVB, DPM1, TSC1, AIFM1, TECR, TP53BP2, AKAP8,
AKAP8L, WDR6, NRBF2, FASN, EEF2, TCP1, STUB1, GCN1, CTSB, LIMS2, MCM7, TIMM50, ZWINT, ARAF, IRS4, HIPK4, CCT3, BECN1, NUP188, LPCAT1, HAUS5, ATP1A1, CDIPT, UVRAG, PIK3R4,
YTHDF2, ILK, SSR1, YME1L1, RAF1, RHOT1, CCT2, RHOT2, CNNM3, ACSL3, ZNF281, NDUFS3, NOP58, ABCE1, COXFA4, HACL2, FANCI, RUBCN, ATP2A2, DZIP3, CAD
